Pathway: Insulin receptor signalling cascade
Species: Rattus norvegicus
Database: Reactome, Enrichment Map gene sets
Identifier: 10183995
Note: members projected from human orthologs

Genes (50):
Insr, Fgf4, Fgf16, Akt2, Pik3cb, Fgf19, Irs1, Grb10, Them4, Kl, Mapk1, Irs2, Gab1, Pik3r4, Tlr9, Fgfr2, Fgf7, Mapk3, Fgf17, Pik3c3, Fgf2, Pik3ca, Fgfr3, Fgf3, Shc1,
Fgf1, Fgfr1, Fgf20, Fgf8, Klb, Flt3, Ptpn11, Fgf6, Fgf9, Sos1, Trib3, Ins1, Pik3r1, Pde3b, Fgf22, Fgf5, Pik3r2, Pdpk1, Fgf18, Gab2, Grb2, Frs2, Fgf23, Fgf10, Fgfr4
